ZNF35 (zinc finger protein 35)
Homo sapiens, ChEA3 tissue library, prostate

Content: genes co-expressed with the factor in samples of this tissue

Co-expressed genes (300):
ABHD5, OXTR, GORASP2, RAD18, WDCP, SLC4A1AP, SAP130, CCT4, ZNF280C, FOSL1, H2BC7, CHST10, RNF181, WDR75, DUSP12, VEPH1, OXNAD1, CCDC12, DCAF13, FOXA2, POC5, RPP40, NIFK, ECD, TRBV10-3,
SRGN, LSM1, CA5BP1, PSMD1, TRBVA, DSTNP1, TPRKB, SCFD2, MSL3B, ABI3BP, RNF25, MUC7, ZFP91-CNTF, MARCHF7, DEMA1, TRBV2, ZSCAN22, UXS1, H2BC21, TRBV5-7, PHACTR3, ZNF184, NAE1, LSM3, OLA1,
RP11-474G23.1, FGF1, SLC9C2, CMC1, H2BC12, NUP35, VRK2, MYH15, ATP5PF, GBX2, MTIF2, REXO1L2P, TRBV8-2, BRCC3, UTP3, NOL10, CDC27P1, SAR1A, H2BC18, TRBJ1-2, MOCS2, DYRK3, GTF3C3, TASOR, C18ORF21,
CCRL2, DHX57, TBC1D23, SS18L2, TRMT5, SNRPD1, NCAPH, SACM1L, CHCHD4, EIF4E2, MAIP1, C2orf42, ZNF398, MYD88, KLHL18, CWC22, CAMKMT, C2orf76, NOL7, TMEM69, H2AC12, TRBV24-1, AC008522.1, AC006011.4, ORC2,
CTD-2557P19.4, MPHOSPH10, NKIRAS1, TRMT61B, FASTKD1, ATF2, GNAI2P2, IGF2BP2, SKP2, POLR1C, NDUFB3, FAM124B, ZNF17, LNPK, BUB1, TAF1B, FANCM, INSYN2B, ERCC6, PMS1, RPL15P3, CLDN14, TBC1D31, TRBV10-1, ICMT,
DDRGK1, NTSR1, ZNF281, KIAA1549L, CABLES2, MKRN2, PXK, BCS1L, OSBPL11, CEBPZ, GPX8, SUSD5, DUSP29, FUT8, ALS2, PROSER1, CUL3, ALAS1, IWS1, COG2, NOAZFP, RP11-111H13.1, ZWINT, INHBB, INTS13,
PDCD6IP, ANAPC1, ADGRF3, PFN4, RP11-366M4.11, SLC30A6, TEC, PROKR1, ARHGEF33, SUN5, BNIP3P4, ETAA1, RPSAP18, RPSAP26, BRMS1, SRBD1, GNPAT, RP11-342M3.2, TOMM70, UBE2FP1, UTP15, RBM45, PNO1, RBM44, CPSF3,
WDR43, ZNG1B, TIMM8A, ESPNL, TRBJ1-1, PLCXD2, AC013264.1, NSF, ZNF2, TMEM81, RAB3GAP1, PLCL2, IL36R, CHAC2, TRBV12-4, MTERF3, HTRA2, TMPPE, TRIM58, HOXD1, RP11-92K2.2, FAM86DP, HOXD3, RABIF, BTN2A3P,
FCF1P2, SNORC, KRABD1, TBP, LSM6, LYG1, GLRX, WDR33, H2BC4, SF3B1, ARHGAP24, ZNF197, RP11-694I15.7, RP11-80H18.3, CLOCK, AC243587.1, HMGN2P5, NHEJ1, SEC13, INTS2, ARHGAP31, ECEL1, PIGF, PBDC1, HOXD8,
RFX8, R3HDM1, DCUN1D1, C1orf105, ULBP3, XXCOS-LUCA11.5, OR7E91P, FTOP1, KIAA0586, AC009060.2, FBN2, PCGF1, HOXD4, UBR3, CCR3, SEC24B, CENPI, CDC27, AC027612.6, MAPK1IP1L, TANK, RRP36, ANKRD17, SPATA31H1, NLRC4,
M1AP, RP11-724O16.1, SYN2, TXLNG, GRPEL2, MORN2, PSMD14, DNAJC11, PJVK, UCN, ZCWPW2, GPR75, ZNF639, CIMIP2C, DPH3, AC097523.1, CXCR2P1, PACC1, RPS7P10, NDST2, GPR55, CORO1C, RIOK2, ZNF501, C2orf69,
EIF5, UBE2F-SCLY, METTL5, ASAP2, PLCD4, PRR20C, PDCL3, C2orf15, SIX2, CLEC4F, SEC22A, EEF1E1, ABCG5, SMAGP, ZPBP2, GPATCH4, ASPRV1, TNFAIP6, MAP3K19, TRAIP, MCEE, AC093162.5, CASP3, TRMT10C, TTC13
